Gene list: Psoriasis vulgaris_Skin tissue_GSE6710
Species: Homo sapiens
Database: Harmonizome dataset GEO Signatures of Differentially Expressed Genes for Diseases
Study: GSE6710
Link: http://www.ncbi.nlm.nih.gov/geo/query/acc.cgi?acc=GSE6710
Set type: disease perturbation
Association: gene-disease associations by differential expression of gene following disease perturbation
Measurement: gene expression by microarray

Increased expression (300):
KCTD5, MLX, ABCC1, S100A12, HMOX1, GDPD3, LIMK2, TPBG, SRSF9, PLCD1, ZC3H12A, HPSE, SFT2D2, CARHSP1, LYN, ALOX12B, IL4R, TLE3, STAM, IRF1, RPN2, SMOX, MKI67, SRPK1, SLC5A1,
CCNB1, IL36RN, STIMATE, TUBB6, DLX5, GYS1, TREX2, N4BP1, PPARD, ZBTB5, PRSS2, MAPK13, SUSD6, DDX39A, CD53, ITSN2, SMAGP, TMED9, MAP2K3, TGM3, AGFG1, GSTP1, MCUB, SLC39A11, MID1IP1,
HDGF, NUP37, MAEA, CDC50B, GINS3, ABCA12, CENPA, AP2S1, PTTG1, PIM1, KIF2C, PLCXD1, PSMC4, FTSJ1, FUT3, KPNA2, PYCARD, CCNB2, PTBP1, SERPINB13, CD24, IPPK, TOX4, MAP3K9, GM2A,
ARF3, ARPC5L, VCP, CYB5R4, EDEM1, VAPA, RGS20, KCNJ2, AURKA, ABCG1, FLVCR2, NAMPT, CDKN3, YAF2, RAB11A, SHC1, UBE2H, PRSS3P2, CLPX, PGAM1, EPHA2, EPN3, IFT57, LEPROTL1, SERPINB8,
EIF4A3, PREP, FUT1, HDAC1, DDX56, CTSB, DEDD, CASP7, LRP10, RAB5IF, WNT5A, GARS1, RIMS3, ZNF207, RPS6KB2, PSME3, GTPBP2, TMEM40, PPP1CA, DDX52, SQOR, TOLLIP, PPIF, PRSS3, SUPT4H1,
SLC60A1, ELAVL1, AK2, ANAPC1, BLNK, UBE2N, CLEC7A, TRIP13, FBXO9, TDP2, TCN1, MRPL17, UBE2G1, RAB25, CD47, LYPD3, KLK8, ID1, IGSF3, PGLYRP4, PSMB5, PSME2, PLAT, MREG, BCR,
MACROH2A1, CEBPB, TDP1, ACP5, JUNB, PITPNC1, MPZL1, PDZK1IP1, IL1RN, KYNU, TGM1, NDEL1, UBE2L6, TRAPPC3, ALG3, SFN, TRIM15, LGALS8, GOT1, KLK13, DAZAP1, LPXN, NUP50, GCH1, KLK10,
MAPKAPK2, GBA1LP, DNAJB1, CDC25B, EPHA1, CALR, PTS, PBK, NAT1, DDRGK1, ITCH, GNA15, MYD88, HRAS, STX6, CYB561D2, MRPL15, CSNK1A1, ARPC3, SFXN1, ARAP3, ABCC10, CFLAR, SPRING1, EPHX3,
SPOCK2, PSMD3, MAPK14, UBE2S, ORMDL2, PLCG1, OTUB1, SHFL, EIF3J, ACOX3, ALDH4A1, MFNG, WDR55, OLFM1, CXCR4, PMM2, ZSCAN4, SUMO3, BCL3, XPO6, ABT1, BAK1, GOT2, YAP1, POLR3G,
MAP3K5, PNP, PI4KB, NSD2, IRF9, ATP6V1F, WWOX, TNPO1, LAD1, PITPNA, HMOX2, UBL4A, MRPS2, OASL, ADAP2, NAGA, CRABP2, CTSA, CLPP, TRANK1, ATP5PB, PPP2CA, NRBF2, CARD14, DNMT1,
HARS1, CSNK1E, PA2G4, ITPA, KCMF1, KIF18B, PDF, ITPKC, RGS14, ACTR1A, MTSS1, EPHB2, TFEC, GGH, RCC1L, MAPKAP1, PRSS53, AGPAT5, CKS2, SLC25A44, OAZ1, CTSC, AKR1B10, MELK, ACOT11,
SOD2, TRIM62, MRPL13, FKBP15, UBE2A, EEIG1, PRDM1, PGBD5, SPTLC2, TFG, FOSL2, ERCC1, MED8, NIPSNAP1, FGFBP1, IFI16, SEC61B, CCT3, GRN, DESI2, RND3, RUSC1, LINC03040, INA, PDK3

Decreased expression (300):
ACAT1, USP4, EIF3H, SOD1, NFE2L1, ST13, SLC9A6, CIRBP, TUFT1, SNU13, TMEM87A, NRDC, C9orf78, BAG1, CHMP3, ATXN7L3B, EAPP, SAP18, NKAPD1, ILK, PEBP1, ATXN10, FOXO1, ATP6V1E1, SKP1,
LSM14A, SPHAR, UFC1, CCNB1IP1, TMEM43, SUMO1, VTI1B, SETD3, SEPTIN7, GOLGA7, ERMAP, TOMM20, EIF4ENIF1, PFDN5, AP1S2, CTNNA1, DGUOK, CSDE1, OSBP, PARL, LANCL1, RETREG2, FAM131A, ADRB2, AHCYL2,
HEBP2, EIF3L, RTN3, CD59, CDC37L1, DHX40, CBX1, CTNNBIP1, PJA1, ATP6V0E2, PHYH, ANKMY2, FTSJ3, CTNNAL1, HAGH, DIABLO, TAF7, GGNBP2, TMEM109, IMPDH2, PSMC1, CASC3, CSRP1, IRF6, TCEA1,
GGPS1, CDC16, SERTAD2, DRC5, MMUT, RNF38, WDR47, SNRK, DYNLRB1, NR3C1, TTC19, IL20RB, DNAJC8, LAPTM4A, FBL, EIF3E, IFT52, DAAM2, MOAP1, SEC11A, CTNND1, GLO1, AHNAK2, IGBP1, CADPS2,
ID4, MIA3, DYNC1H1, INPP5A, KLF11, GLUD1, PLS3, PHLDA3, ELL3, UBE4A, XPA, INSIG2, CERS6, H2AJ, ITPKB, MADD, SF3A3, EXOSC7, PEX7, HEBP1, TP53BP2, DRG1, MRPS14, SPCS2, AP3M2,
MAPRE2, SEPHS1, PHKB, SMAD2, POLD3, LIPT1, CREBL2, HECA, CRIM1, DDX42, MAP4, BBS1, COBL, UFM1, ECPAS, UBE2D2, UFSP2, PARVA, DDB1, B3GNT1, ALDH3A2, CCT4, PCNP, SESN1, CUEDC2,
KARS1, SCCPDH, UXT, PEX12, RYK, DAZAP2, H2AZ2, TTC28, BRD1, MRPS27, TRMT5, POLR1E, TUBGCP4, DAD1, ST6GALNAC2, LAPTM4B, AATF, SETMAR, TLK2, DDX50, DDAH1, UBE2D4, UPF3A, POLR2B, ZNF7,
DDHD2, ZNF143, SNW1, MAGEF1, TRIAP1, SUPT16H, SPAG16, TSPAN14, UGP2, ZNF629, ERGIC3, RTRAF, GLOD4, LMCD1, ZNF395, SRP14, FLNC, CLNS1A, FLII, TM2D3, EIF1B, MATN2, CUTA, STX8, DHDDS,
NOTCH2, GTF3A, KLHDC2, CKB, CNNM2, ACTA2, RTN4, JAK1, GOLGA3, ZNF410, GRHPR, INPP5F, TTC4, TLE2, SYNGR2, QDPR, OPTN, DECR1, DNMBP, TMEM59, SLC25A17, CRY2, EIF4E1B, UBE2Z, PGRMC2,
EID1, COQ10B, SNURF, TOMM7, PMS2P3, NRN1, YWHAB, TMEM186, GMDS, NAP1L3, DNASE2, LTA4H, SLC2A4RG, RPL15, UBAC1, RAB4A, PTPRM, PARK7, NGRN, BCHE, ADAMTSL3, KLC1, KCNMA1, RRAGD, ITPRID2,
FBXO7, NDUFS4, HAUS4, METTL13, HADHA, P4HTM, STUB1, ARL3, C14orf132, TPM1, TSR2, GARRE1, RCAN2, UBR7, VPS26A, LYRM9, YPEL5, RETSAT, FOXJ2, ANXA2, PSMC2, NCOA4, ASH2L, COMMD3, BPHL,
HOXC6, CEP68, ESD, ESYT1, SF3B2, SETD2, MAGED2, ANXA7, LMBRD1, MRFAP1L1, RWDD1, CCDC93, PFN2, CHCHD7, SUCLG2, HLF, DYNC1I1, MDH2, NBR1, GSPT2, SYF2, XRCC5, CCDC25, EBAG9, WFS1
